Organism: Mus musculus
Source: Gene Ontology annotations
Aspect: biological process
Evidence codes: IMP mutant phenotype

Genes annotated directly (1):
- Tgfbr3 (transforming growth factor, beta receptor III): involved in, IMP PMID:17704211

Further genes annotated to more specific terms (2):
- Spry1 (sprouty RTK signaling antagonist 1)
- Pdcd4 (programmed cell death 4)

GO term: epicardium-derived cardiac fibroblast cell development
The process whose specific outcome is the progression of an epicardial-derived cardiac fibroblast over time, from its formation to the mature state. A epicardial-derived cardiac fibroblast is a connective tissue cell of the heart that arises from the epicardium and secretes an extracellular matrix rich in collagen and other macromolecules.
Identifier: GO:0060939
Parent terms: is a cardiac fibroblast cell development; part of epicardium-derived cardiac fibroblast cell differentiation
Child terms with annotated genes: epithelial to mesenchymal transition involved in cardiac fibroblast development (2)
